GO Biological Process 2026
Organism: Homo sapiens
Source: Enrichr
Each entry lists genes annotated to a Gene Ontology biological process.

Behavioral Response to Ethanol (GO:0048149): CRHBP, DBH, DRD2, DRD4, OPRM1
Behavioral Response to Nicotine (GO:0035095): CHRNA3, CHRNA4, CHRNA5, CHRNA6, CHRNB1, CHRNB2
Beta-arrestin-dependent Dopamine Receptor Signaling Pathway (GO:0160213): AKT1, ARRB2, DRD2, GSK3A, GSK3B
Bile Acid Secretion (GO:0032782): ABCB4, NHERF1, SLC51A, SLC51B, UGT1A3
Bleb Assembly (GO:0032060): ANO6, EMP1, EMP2, EMP3, MYLK, P2RX7, PMP22
Blood Coagulation, Common Pathway (GO:0072377): F10, F2, F5, FGA, THBD
Negative Regulation of T Cell Migration (GO:2000405): APOD, CD200, CD200R1, CD69, LRCH1, RIPOR2
Negative Regulation of Arp2/3 Complex-Mediated Actin Nucleation (GO:0034316): CORO1B, CTNNA2, DNAI3, GMFB, GMFG, PICK1
Blood Vessel Endothelial Cell Proliferation Involved in Sprouting Angiogenesis (GO:0002043): ACVRL1, BMP4, BMPER, ITGB1BP1, NRARP, SEMA5A
Bone Marrow Development (GO:0048539): LRP5, LRRC17, PTPRC, SBDS, TP53
Branchiomotor Neuron Axon Guidance (GO:0021785): NRP1, NRP2, PLXNA3, PLXNA4, SEMA3A, SEMA3F
Brush Border Assembly (GO:1904970): ANKS4B, CALML4, CDHR2, CDHR5, MYO7B, USH1C
Bundle of His cell-Purkinje Myocyte Adhesion Involved in Cell Communication (GO:0086073): CTNNA3, DSC2, DSG2, DSP, JUP, PKP2
C-X-C Chemokine Receptor CXCR4 Signaling Pathway (GO:0038159): CXCL12, CXCR4, ENTREP1, LYN, TREM2, WBP1L
CD27 Signaling Pathway (GO:0160162): CD27, CD70, LCK, PTPN6, TRAF2
CD4-positive, Alpha-Beta T Cell Activation (GO:0035710): CDH26, CEBPB, HMGB1, NKG7, RSAD2, STOML2, TNFSF4
CD4-positive, Alpha-Beta T Cell Differentiation (GO:0043367): ATP7A, CTSL, IL12B, PDP2, PTGER4, RORC, RSAD2, TOX
CDP-choline Pathway (GO:0006657): CHKA, CHKB, CHPT1, PCYT1A, PCYT1B
CENP-A Containing Chromatin Assembly (GO:0034080): CENPA, CENPI, CENPW, HJURP, MIS18A, MIS18BP1, NASP, OIP5
CGAS/STING Signaling Pathway (GO:0140896): CGAS, DDX41, IRF3, RELA, STING1, TBK1
COPI Coating of Golgi Vesicle (GO:0048205): ARFGAP2, ARFGAP3, GBF1, TMED10, TMED2, TMED9
COPI-coated Vesicle Budding (GO:0035964): ARFGAP2, ARFGAP3, GBF1, TMED10, TMED2, TMED9
CUT Catabolic Process (GO:0071034): DIS3, EXOSC10, EXOSC2, EXOSC3, ZCCHC7
CXCL12-activated CXCR4 Signaling Pathway (GO:0038160): CXCL12, CXCR4, ENTREP1, TREM2, WBP1L
Cadmium Ion Transmembrane Transport (GO:0070574): SLC11A1, SLC11A2, SLC30A1, SLC39A2, SLC39A8
Cadmium Ion Transport (GO:0015691): SLC11A1, SLC11A2, SLC30A1, SLC39A2, SLC39A8
Calcitonin Gene-Related Peptide Receptor Signaling Pathway (GO:1990408): CALCA, CALCB, CALCR, CALCRL, RAMP1
Calcium Ion Export Across Plasma Membrane (GO:1990034): ATP2B1, ATP2B3, SLC24A4, SLC35G1, SLC8A1, SLC8A2, SLC8A3
Calcium Ion-Regulated Exocytosis of Neurotransmitter (GO:0048791): DOC2B, RIMS2, STXBP1, STXBP2, STXBP3, SYT1, SYT7
Camera-type Eye Photoreceptor Cell Differentiation (GO:0060219): DSCAM, PROM1, SDK2, SOX8, SOX9
Regulation of System Process (GO:0044057): DMD, HTR2C, MTG1, MTG2, NOS3, ROCK2
Positive Regulation of Enamel Mineralization (GO:0070175): AMTN, CFTR, ENAM, ODAPH, SLC4A2
Cap-dependent Translational Initiation (GO:0002191): EIF3D, EIF4G1, MIF4GD, NCBP1, NCBP2, SLBP
Carbohydrate Phosphorylation (GO:0046835): FGGY, GNPTAB, GNPTG, HK1, POMK, TKFC
Cardiac Atrium Development (GO:0003230): ANK2, DAND5, DLL4, ENG, GJA5, MDM4, NOTCH1, NPHP3
Cardiac Cell Fate Commitment (GO:0060911): ACVR1, ISL1, MESP1, POU5F1, SOX17, WNT3A, WT1
Cardiac Endothelial Cell Differentiation (GO:0003348): NOTCH1, NRG1, SMAD4, SOX17, SOX18
Positive Regulation of cGAS/STING Signaling Pathway (GO:0141111): BTK, MAP3K7, MARCHF5, PIKFYVE, RNF39, SLC19A1, TAB1, ZDHHC9
Cardiac Muscle Cell Myoblast Differentiation (GO:0060379): MYOCD, NOTCH1, NRG1, RBPJ, REST, SRF, TBXT
Regulation of Entry of Bacterium Into Host Cell (GO:2000535): CAV1, CXCL8, EXOC2, EXOC7, FUCA2, ITGAV, KRT6A
